Organism: Homo sapiens
Source: ChEA3 tissue library, lymphatic
Content: genes co-expressed with the factor in samples of this tissue

Co-expressed genes (300):
NUP210, DOCK2, ZNF671, ALOX12, CCDC88C, CIAO1, PSD4, VPS33B, INPP5D, CCDC97, INTS6L, SF1, ZNF142, CMTR1, CYFIP2, CYTH1, PPIL2, USP4, SEPTIN6, NAA40, MAP3K14, POLR2J4, ZSCAN25, PACC1, HLA-B,
GVINP1, AKNA, USP21, PRR3, MYO1G, ADCY7, DENND1C, ZCCHC8, IL16, VPS39, EXOG, ARHGAP30, ATF6B, GPR132, CYBC1, NLRC3, BTN2A2, DOCK8, DCAF4, DDX55, DCAF17, RBL1, TRANK1, TRIM22, PMS2P3,
DAXX, PARVG, GS1-124K5.2, EHD1, WIPF1, VAMP1, WDR91, ERCC3, ZNF548, WWP2, HCG4P11, CEP250, EMB, CNTRL, RNF34, ZBTB14, STRADA, BRD2, TYK2, STK10, SUPT7L, TRAF3IP3, LPIN1, DOCK10, MAN2B2,
ZNF655, HMGN4, RABL2A, DTX2, LAPTM5, KCNAB3, DNAH1, SUPT5H, TRIM62, NLRC5, CARD11, ATP2A3, TDP1, PRSS53, TINF2, APOBEC3C, ERMN, ARHGAP25, OSBPL3, ZNF646, MADD, CORO1A, AMPD3, CTB-133G6.1, ABCC10,
RAB39B, NCOA3, PHF7, RASSF5, TATDN2, WDR33, SFSWAP, TRAF3, KICS2, LAX1, UBAP1L, LSP1, SLC4A5, ZBP1, RHBDF2, SP140, NDUFAF7, PRPF3, KANSL3, ZNF184, SIDT1, RFT1, GOLGA8B, MICAL1, POLR3E,
RFX5, ANKMY1, BTN2A1, FCHSD1, AGK, HCLS1, DRG2, SP140L, CD37, ZKSCAN4, ZNF384, ZNF740, CTAGE7P, POLG, MED1, QRICH1, TNIP1, JADE2, TRAF5, KDM2B, TNFAIP8, FNBP4, CASP8, ZNF827, CARNS1,
XXBAC-BPG246D15.9, EPS15L1, DDX27, MTRF1, ENTPD4, ARHGAP45, RCSD1, LPAR5, MTERF4, ILF3, NSUN4, SNRNP200, DHX16, NADSYN1, ACIN1, CARMIL2, ZNF224, NME9, SEPTIN1, HLA-C, OGG1, PARP15, ZBTB40, SYNRG, SLC38A1,
SMG7, KIF21B, FCMR, TMEM116, FBXO41, KDM2A, PYGO2, DBNL, PRORP, AC013264.1, RBM14, TCEANC2, LBHD1, FNDC9, MCM5, SS18, NAT10, AC093162.5, PPP4R1L, ZNF687, ELF4, TMEM131L, DEF6, BTAF1, SRRM2,
MAU2, DDX5, UNC13D, RAPGEF1, SPG11, HNRNPA1L2, CLEC2D, KDM4C, ZNF619, P2RY8, MSH5, SF3A1, FAM78A, RP11-835E18.4, DEPDC5, DENND4B, SPDYE3, RP4-682C21.2, IKZF1, TMC6, TAP2, IL10RA, IKZF3, KRT18P5, ZBTB2,
CD53, EPM2AIP1, NCF1B, CC2D1B, AARS2, GGA3, HARS2, GPATCH8, RABL2B, RP11-553L6.3, R3HCC1L, LRRC46, ZNF594, POLH, ZNF700, BTG2, TRAF1, METTL3, CLEC16A, PLEKHM1P1, HPS4, CSK, PMS2CL, PI4KB, RP11-320L11.2,
SLC9A8, GGA2, MAGEE1, OSBPL7, CLK3, SP4, NSUN5P1, PANK4, JAK3, SMARCD1, NELFA, RNF44, CTC-281F24.3, PTPN1, DHX37, TFIP11, VMAC, CENPP, CD74, PRMT7, RP11-22B23.1, B3GALT4, WASH5P, ORAI2, KCNAB2,
ARID1A, IRF9, GRIPAP1, CENPC, PRADC1P1, APOBEC3G, RBM22, ZNF138, DDB2, ZNF418, ITSN2, WDR76, PPP1R16B, ZNF207, WRAP73, SFI1, ZNF346, TUBGCP6, ZSCAN12, POLG2, TOP3B, BTN3A3, ZNF211, ITPRIPL1, HIF1AN

Transcription factor: ZNF317 (zinc finger protein 317)
